Organism: Mus musculus
Source: miEAA, miRPathDB GO Biological process mature

microRNAs (18):
mmu-miR-1224-5p mmu-miR-135a-5p mmu-miR-135b-5p mmu-miR-1968-5p mmu-miR-3058-5p mmu-miR-3074-1-3p mmu-miR-3077-3p mmu-miR-328-3p mmu-miR-331-3p mmu-miR-335-5p mmu-miR-3475-3p mmu-miR-369-5p mmu-miR-378a-3p mmu-miR-409-3p mmu-miR-486a-5p mmu-miR-486b-5p mmu-miR-493-3p mmu-miR-673-3p

microRNA set: positive regulation of immune response
